# MP:0003459 increased fear-related response

Organism: Mus musculus
Source: Enrichr library MGI Mammalian Phenotype 2017
Set type: genes associated with a phenotype

Genes (11):
- Abca2 (ATP-binding cassette, sub-family A member 2)
- Agtr2 (angiotensin II receptor, type 2)
- Ifng (interferon gamma)
- Il6 (interleukin 6)
- Lypd1 (Ly6/Plaur domain containing 1)
- Maoa (monoamine oxidase A)
- Mecp2 (methyl CpG binding protein 2)
- Slitrk1 (SLIT and NTRK-like family, member 1)
- St3gal4 (ST3 beta-galactoside alpha-2,3-sialyltransferase 4)
- Tlr3 (toll-like receptor 3)
- Trpc5 (transient receptor potential cation channel, subfamily C, member 5)
